Structure: Z1.pp
Species: Caenorhabditis elegans
Database: Alliance of Genome Resources curated wild-type expression
Description: post-embryonic cell of pedigree Z1.pp
Identifier: WBbt:0007627
Parent terms: is a post-embryonic cell

Genes expressed here (2):
- hlh-2 (Helix-loop-helix protein hlh-2): (Nematoda Life Stage, immunohistochemistry) PMID:15282161
- lin-12 (lin-12/Notch intracellular domain): (Nematoda Life Stage, in situ reporter) PMID:8647389
